Set: Nuclear Events (Kinase And Transcription Factor Activation) R-HSA-198725
Species: Homo sapiens
Database: Enrichr library Reactome 2022
Set type: genes taking part in a curated pathway
Resource: https://reactome.org/download-data

Genes (61):
FOSL1, JUND, MAPK1, MAPK7, TF, CDK5R2, VGF, REST, F3, MAPK3, PPP2R1A, EP300, SGK1, PPP2CB, LYL1, RPS6KA1, NAB2, RPS6KA3, MEF2C, ASCL1, CHD4, RRAD, TRIB1, MEF2A, ID4,
EGR3, EGR1, TCF12, CDK5R1, DNM2, DUSP7, FOSB, PPP2R1B, VRK3, SH3GL3, ID3, TPH1, DUSP6, RNASEH2A, EGR4, FOS, MAPKAPK2, CDK5, GDNF, PPP2R5D, KCNH8, EGR2, RPS6KA5, RPS6KA2, PPP2CA,
DUSP4, ID1, MAPK11, ID2, CREB1, ARC, NAB1, SRF, MEF2D, DUSP3, MAPK14
